Organism: Homo sapiens
Source: Human Reference Atlas ASCT+B tables
Organ: pancreas

Gene markers (5):
Chromogranin A, HHEX, Somatostatin, Synaptophysin, UCHL1

Cell type: Delta cell, pancreas
Located in: Islet of Langerhans
